Organism: Nakaseomyces glabratus CBS 138
Source: Candida Genome Database phenotype annotations

Genes whose perturbation gives this phenotype (5):
- INO80 (chromatin-remodeling ATPase INO80): null, haploid, classical genetics PMID:38632999
- SWR1 (chromatin-remodeling protein SWR1): null, haploid, classical genetics PMID:38632999
- HTZ1 (histone H2AZ): null, haploid, classical genetics, decreased resistance to high iron stress PMID:38743788
- SNF2 (SWI/SNF catalytic subunit SNF2): null, haploid, classical genetics PMID:38632999
- HOG1 (mitogen-activated protein kinase HOG1): reduction of function, haploid, classical genetics, decreased resistance to high iron stress PMID:38743788

Further genes annotated to more specific terms (2):
KEX2, TRK1

Phenotype: metal resistance: decreased
The level of resistance to a specific metal or metals.
Child terms with annotated genes: metal resistance: decreased (calcium(2+)) (1); metal resistance: decreased (sodium(1+)) (1); metal resistance: decreased (lithium(1+)) (1)
